Organism: Homo sapiens
Source: RegNetwork

Targets (292):
SARNP, NFIA, DPP6, TPI1, HARS1, NHERF2, CELF2, EP300, SOX2-OT, PCDHA8, HMGB1, HAGLR, MIR4456, MIR124-3, CYB5D1, PTGR3, SKIDA1, MIR4260, GNGT1, RXFP2, DCTN3, LPAR2, KLF4, MIA, DDAH1,
KMT2B, PBX1, ESRRG, HIPK2, PPP2R1B, MIR548I4, HES1, HOXA2, TRAF2, PCDHB10, NSG2, CCNJ, PHACTR2, BSN, ANTKMT, COL4A2, ZNF385B, SOX5, NR5A1, SRPX2, COL11A2, CEP95, HAPLN2, MIR140, CAMSAP3,
HOXA1, ZFYVE1, RNU6-83P, POU3F2, PURB, PNMA5, NFYA, CEACAM1, RIT1, PCDHB16, MYH2, SLX1A-SULT1A3, AMH, ITPKB, POLR2K, TBX5-AS1, SPEN, ZC3H11D, SHF, SGIP1, MIR153-2, DMD, MIR2113, ATL1, TTTY12,
VLDLR, SP5, GSK3B, ETV1, SLC16A7, RMST, PCDH12, N4BP1, PRAME, SLX1A, PIK3R3, NT5C2, RUFY3, CDV3, FBXL19-AS1, SF1, SYT6, MAST1, NES, EOMES, MEIS1-AS3, BSN-DT, BEST1, FRMPD1, ZFP57,
OR5AR1, PCDHB3, MIR141, G2E3, MIR125B2, ARID1A, HECTD2, EDA2R, ID4, SOX10, NDUFAF3, INSM1, DUSP6, CDKN1A, FLOT2, PHACTR1, TMEM164, CYFIP2, PCDHB9, EFL1, SPOCK3, TACR1, MED12, LIMD1, KCNIP1,
ZNF775, RLIM, MYH10, TOX2, FLJ42351, MIR9-2HG, COL2A1, PLSCR3, SLX1B, PLEKHG2, BCOR, LINC00693, SSBP3, TYW2, HSF5, DCC, EML1, MIR124-2HG, PCDHB19P, BASP1-AS1, PHTF1, SPATS2, PCDHB13, DCT, CLDN5,
USP6NL, FBXL7, SHH, PCDHB17P, CDK4, TMEM265, IRX2, CNTN5, PROM2, DLG3, SLX1B-SULT1A4, ZNF436, KCTD1, STAG3, TXNDC16, PTPRZ1, SNORD83B, SOX6, PIPSL, MIR1915HG, SPAG9, MIR200C, DCUN1D4, SLEAR, ENOX1,
CEMIP2, PAFAH2, ENPP3, NFE2L1, KIF1A, DMTF1, FIP1L1, DCTN4, KCNK2, TBC1D14, MECOM, AR, CCDC92, MIR548A2, EPB41L1, SH3KBP1, PCDHB5, ZNF711, S100A13, KIF26B, ZBED5, RFFL, KLHL13, MIDN, ENO3,
SOX2, PCSK6, PGGHG, SMS, WDFY1, KANSL1, PER2, COPG2, ZNF706, KLHDC3, WWTR1, ZIC1, SOBP, NGFR, GCK, MYO1B, HSD17B3, PRDM12, CHPF2, TYR, FLJ37201, MYO18A, EMG1, INCA1, MIR1915,
ZDHHC9, CPNE1, RAB5A, MIRLET7I, OARD1, BRSK2, MCAM, DOCK4, KCNIP2, ENOPH1, TCF3, CDK16, TSEN2, PCDHB8, MYT1, MIR4677, MIR766, YDJC, LPXN, NGRN, BRD2, MITF, SPTBN1, SNORA28, CDX4,
MFAP3L, MAP3K9, DCX, LINC01118, NEUROD2, MID2, TTC39B, BCL6B, MIR591, HSPG2, ETNK1, CREBBP, ZIC4, EFCAB11, PAPPA, KPNB1, TRERF1, MAP2K7, CXADR, PCDHGA8, HSPA1A, WNT2, MARCKSL1, PDE4B, SLC39A14,
MAFB, MAF, C15orf32, RAI1, ADGRL4, MYCT1, TNRC18, SH2D3C, CHASERR, PPIF, TAL2, ZMIZ1-AS1, FOXRED1, SLC26A10P, ZNF646, CREB1, H1-9P

Regulator: SOX9 (SRY-box transcription factor 9)
